Gene-disease associations from all sources, text mining included, DisGeNET
Organism: Homo sapiens
Each line gives the genes, then the name.

CTDP1, SGCG -> Congenital Cataracts, Facial Dysmorphism, And Neuropathy
POMC, KANK1 -> Congenital Cerebral Palsy
ABCA3, SFTPB, SFTPC -> Congenital Deficiency of Pulmonary Surfactant Protein B
MOGS -> Congenital Disorder Of Glycosylation, Type IIB
SLC35A1 -> Congenital Disorder Of Glycosylation, Type IIF
COG8 -> Congenital Disorder Of Glycosylation, Type IIH
DOLK -> Congenital Disorder Of Glycosylation, Type Im
DPM3 -> Congenital Disorder of Glycosylation, Type Io
PRL, TRH -> Congenital Isolated Thyroid Stimulating Hormone Deficiency
PIK3CA -> Congenital Lipomatous Overgrowth, Vascular Malformations, and Epidermal Nevi
BMP5, FGFR2, NT5E -> Congenital Microtia
CLCN7, TNFSF11, FERMT3, SRC -> Congenital Osteopetrosis
PAX2 -> Congenital Renal Hypoplasia
CD40LG, GAD2, MRC1 -> Congenital Rubella Syndrome
MKKS, MKS1 -> Congenital Tracheobronchomegaly
ACHE -> Congenital Varicella Syndrome
IFNA1, IFNA13, TNF, ERVK-6, ERVK-32 -> Congenital Zika syndrome
PPP1R13L -> Congenital abnormal hair pattern
POU3F4 -> Congenital abnormal shape of inner ear
IRF6, MSX1, NECTIN1, TP63 -> Congenital abnormality of Eustachian tube
PDGFRA, TGFB2, TGFB3 -> Congenital abnormality of respiratory system
WNT3, WNT4 -> Congenital absence of adrenal gland
FOXF1 -> Congenital absence of bladder
AMH, NR5A1, SRY -> Congenital absence of both testes
PTPRF -> Congenital absence of breast with absent nipple
HYLS1 -> Congenital absence of diaphragm
GLI3, IRF6, OTX2, PRRX1, TWIST1 -> Congenital absence of jaw
PMM2, PTPN11, RPL5, TP63, DIPK1A -> Congenital absence of ovary
CAT -> Congenital absence of pancreas
GCM2, TBX1, SOX3, ATP11C -> Congenital absence of parathyroid gland
ZIC1, TUBB2B -> Congenital absence of part of brain
TOE1 -> Congenital absence of penis
VEGFA -> Congenital absence of pulmonic valve
CHD7 -> Congenital absence of uterus
ROR2, NXN, TBCK, FOXF2 -> Congenital absence of uvula
TSHZ1 -> Congenital absence, atresia and stricture of auditory canal (external)
SLURP1 -> Congenital accessory skin tag
CSF3 -> Congenital agranulocytosis
DSP, FOXN1, HR -> Congenital alopecia X-linked
GJA1, FOXN1 -> Congenital alopecia totalis
